# HP_SMALL_HAND

Organism: Homo sapiens
Source: MSigDB 2026.2.Hs, Human Phenotype Ontology

Small hand. Disproportionately small hand. [https://orcid.org/0000-0002-0736-9199]

Members (130):
ACBD6 ADNP AFF4 AHDC1 ALG13 ARID2 ATXN7L3 BPTF BRD4 CACNA2D1 CANT1 CCBE1 CDK10 CDKL5 CENPE CHD6 CHUK CNOT3 COG1 COG4 COL11A1 COL3A1 CRELD1 CSGALNACT1 CTCF
CTNNB1 CTNND2 CTSK CUL4B DLK1 DPH1 DPH2 DPM1 DVL1 EIF4A2 EVC EVC2 FAM50A FBN1 FBXO11 FBXO28 FGD1 FGFR2 FMR1 GABBR2 GALNT2 GJA1 HDAC4 HDAC8 HERC2
HIVEP2 HOXA13 HPGD HTT HUWE1 IGF1R IGF2 KCNJ2 KCNJ5 KDM6A KDM6B KIF5C KIFBP KMT2A KMT2D LAS1L LRRC7 LTBP3 MAGEL2 MAU2 MCTP2 MECP2 MEG3 MIR140 MKRN3
MTFMT NDC1 NDN NGLY1 NIPBL NPAP1 NTNG1 OCA2 ORC1 PCGF2 PIGN POC1A PPM1D PRIM1 PTBP1 PUM1 PWAR1 PWRN1 RAD21 RECQL4 RMRP RNF2 RNU2-2 ROR2 RTL1
SATB1 SATB2 SEMA5A SIM1 SIN3A SLC35C1 SLC6A17 SLCO2A1 SMARCD1 SMC1A SMC3 SNAPIN SNORD115-1 SNORD116-1 SNRPN SON SPECC1L TBC1D32 TBCE TCF4 TELO2 TRPV4 TUBB3 USP7 USP9X
WDR26 WDR81 WNT5A WRN XYLT1

Exact source: HP:0200055
